Organism: Bos taurus
Source: Gene Ontology annotations
Aspect: biological process
Evidence codes: IBA biological aspect of ancestor; IEA electronic annotation; ISS sequence or structural similarity

Genes annotated directly (3):
- FOXM1 (forkhead box M1): involved in, IBA; IEA
- PIM3 (Pim-3 proto-oncogene, serine/threonine kinase): involved in, IBA; IEA
- THAP1 (THAP domain containing 1): involved in, ISS

Genes annotated directly: involved in, IEA (17):
- BRD7 (bromodomain containing 7)
- CDK10 (cyclin dependent kinase 10)
- CDKN1A (cyclin dependent kinase inhibitor 1A)
- FBXO5 (F-box protein 5)
- INTS13 (integrator complex subunit 13)
- IQGAP1 (IQ motif containing GTPase activating protein 1)
- MCIDAS
- NEK7 (NIMA related kinase 7)
- NEK9 (NIMA related kinase 9)
- PLK1 (polo like kinase 1)
- RB1 (RB transcriptional corepressor 1)
- SDCBP (syndecan binding protein)
- SIK1 (salt inducible kinase 1)
- SIRT1 (sirtuin 1)
- STOX1 (storkhead box 1)
- TTC28 (tetratricopeptide repeat domain 28)
- XPC (XPC complex subunit, DNA damage recognition and repair factor)

Genes annotated directly: involved in, IBA (9):
- AFAP1L2 (actin filament associated protein 1 like 2)
- CDC26
- CDK5RAP3 (CDK5 regulatory subunit associated protein 3)
- CYLD (CYLD lysine 63 deubiquitinase)
- MASTL (microtubule associated serine/threonine kinase like)
- PIM1 (Pim-1 proto-oncogene, serine/threonine kinase)
- PIM2 (Pim-2 proto-oncogene, serine/threonine kinase)
- RPRM (reprimo, TP53 dependent G2 arrest mediator homolog)
- YWHAE (tyrosine 3-monooxygenase/tryptophan 5-monooxygenase activation protein epsilon)

Further genes annotated to more specific terms (211):
A0A3Q1M862, A0ACM8Q8X2, ABRAXAS1, ADAM17, AIF1, AMBRA1, ANAPC11, ANAPC15, ANAPC4, ANAPC5, ANAPC7, ANGEL2, ANKRD17, APPL2, ATF2, ATR, AURKA, AURKB, BABAM1, BABAM2, BIRC5, BLM, BMP4, BMP7, BRCA1,
BRCC3, BRINP1, BRINP2, BRINP3, BTC, BUB1, BUB1B, BUB3, CAV2, CCL2, CCND1, CCND2, CCND3, CCNE2, CD28, CDC14B, CDC20, CDC23, CDC25A, CDC25C, CDC73, CDCA2, CDK1, CDK2AP2, CDK4,
CDKN1B, CDKN2A, CDKN2B, CDKN2D, CENPE, CENPF, CHEK1, CHEK2, CHMP4C, CLSPN, CNPY4, CPSF3, CTNNB1, CUL3, CUL7, CUL9, DACT1, DCUN1D3, DMRT1, DONSON, DTL, DYNC1LI1, E2F7, EDN1, EIF4G1,
ERCC2, ERCC3, EREG, ETAA1, F1MNS7, FANCD2, FBXO43, FGF10, FHL1, FOXC1, FOXN3, FZR1, GAS1, GEN1, GPNMB, GTPBP4, HASPIN, HECA, HECW2, HES1, HEXIM2, HSF1, IGF1, IGF2, IL1B,
INHBA, INIP, INTS3, KANK2, KIF14, KLF4, KLHL18, KMT2E, KNTC1, LCMT1, LGMN, LOC101904477, LOC780876, LRP5, LSM10, LSM11, MAD1L1, MAP3K20, MARK3, MBLAC1, MDM2, MDM4, MEIOC, MEIS2, MIIP,
MKI67, MNAT1, MRNIP, MTBP, NABP1, NABP2, NAE1, NBN, NDC80, NEK11, NEK6, NHERF1, NKX3-1, NME6, NOP53, NPM2, NSMCE2, NUP62, OBSL1, PDGFRB, PDIK1L, PDXP, PKMYT1, PLK5, PPP2CA,
PRKCA, PRP4K, PSME1, PSME2, RAD17, RAD21, RAD51B, RAD51C, RAD9B, RBL1, RBM46, RCC1, RFWD3, RGCC, RINT1, RIOK2, RPS6KB1, RPTOR, RRM1, RRM2, SASS6, SCRIB, SDE2, SKA1, SKA3,
SMOC2, SPDL1, STAT5A, STAT5B, STIL, STK35, TAL1, TAOK1, TAOK2, TAOK3, TEX14, TICRR, TIMELESS, TIPIN, TM4SF5, TOM1L1, TOM1L2, TOPBP1, TPR, TRIM35, TRIM39, TRIP13, TSNAX, TTK, UBE2C,
UIMC1, USP2, VPS4A, VPS4B, WAC, XRCC3, ZFP36L2, ZFYVE19, ZW10, ZWILCH, ZWINT

GO term: regulation of mitotic cell cycle
Any process that modulates the rate or extent of progress through the mitotic cell cycle.
Identifier: GO:0007346
Synonyms: mitotic cell cycle modulation; mitotic cell cycle regulation; modulation of mitotic cell cycle progression; regulation of mitotic cell cycle progression; regulation of progression through mitotic cell cycle
Parent terms: is a regulation of cell cycle
Regulates: regulates mitotic cell cycle
Child terms with annotated genes: regulation of mitotic nuclear division (65); regulation of mitotic cell cycle, embryonic (2); negative regulation of mitotic cell cycle (112); positive regulation of mitotic cell cycle (61); regulation of mitotic cell cycle phase transition (156); regulation of mitotic spindle checkpoint (11); regulation of mitotic DNA damage checkpoint (1)
